Phenotype: increased cell population growth on galactose carbon source (part 2 of 2)
Species: Schizosaccharomyces pombe
Database: PomBase single-locus phenotype annotations
Description: A vegetative cell population growth phenotype in which cell growth is increased relative to normal in a medium containing galactose as the carbon source.
Identifier: FYPO:0005261
Synonyms: increased vegetative cell growth on galactose carbon source
Parent terms: is a increased vegetative cell population growth

Genes whose perturbation gives this phenotype, continued:
- apm3: apm3delta (deletion, cell growth assay) PMID:37787768
- SPOM_SPAC1327.01C: SPAC1327.01cdelta (deletion, cell growth assay) PMID:37787768
- gcs2: gcs2delta (deletion, cell growth assay) PMID:37787768
- acl1: acl1delta (deletion, cell growth assay) PMID:37787768
- atf1: atf1delta (deletion, cell growth assay) PMID:37787768
- laf1: laf1delta (deletion, cell growth assay) PMID:37787768
- plc1: plc1delta (deletion, cell growth assay) PMID:37787768
- svp26: svp26delta (deletion, cell growth assay) PMID:37787768
- ryh1 (Rab family GTPase Ryh1): ryh1delta (deletion, cell growth assay) PMID:37787768
- hem14: hem14delta (deletion, cell growth assay) PMID:37787768
- apq12: apq12delta (deletion, cell growth assay) PMID:37787768
- byr3: byr3delta (deletion, cell growth assay) PMID:37787768
- usp102: usp102delta (deletion, cell growth assay) PMID:37787768
- pnc1: pnc1delta (deletion, cell growth assay) PMID:37787768
- rps1401: rps1401delta (deletion, cell growth assay) PMID:37787768
- tea4: tea4delta (deletion, cell growth assay) PMID:37787768
- rps801: rps801delta (deletion, cell growth assay) PMID:37787768
- ecm33: ecm33delta (deletion, cell growth assay) PMID:37787768
- mre11: mre11delta (deletion, cell growth assay) PMID:37787768
- SPOM_SPAC607.02C: SPAC607.02cdelta (deletion, cell growth assay) PMID:37787768
- asl1 (O-glucosyl hydrolase Asl1): asl1delta (deletion, cell growth assay) PMID:37787768
- sec6102: ssh1delta (deletion, cell growth assay) PMID:37787768
- hob3: hob3delta (deletion, cell growth assay) PMID:37787768
- rpp102: rpp102delta (deletion, cell growth assay) PMID:37787768
- ade3: ade3delta (deletion, cell growth assay) PMID:37787768
- cip2: cip2delta (deletion, cell growth assay) PMID:37787768
- gos1: gos1delta (deletion, cell growth assay) PMID:37787768
- npp106: npp106delta (deletion, cell growth assay) PMID:37787768
- pho84: pho84delta (deletion, cell growth assay) PMID:37787768
- uba42: uba42delta (deletion, cell growth assay) PMID:37787768
- acp2: acp2delta (deletion, cell growth assay) PMID:37787768
- rpl1601: rpl1601delta (deletion, cell growth assay) PMID:37787768
- ypa1: ypa1delta (deletion, cell growth assay) PMID:37787768
- rad25 (14-3-3 protein Rad25): rad25delta (deletion, cell growth assay) PMID:37787768
- emr1: emr1delta (deletion, cell growth assay) PMID:37787768
- vps17: vps17delta (deletion, cell growth assay) PMID:37787768
- mug4: mug4delta (deletion, cell growth assay) PMID:37787768
- cgs2: cgs2delta (deletion, cell growth assay) PMID:37787768
- are2: are2delta (deletion, cell growth assay) PMID:37787768
- cwf12: cwf12delta (deletion, cell growth assay) PMID:37787768
- rps1201: rps1201delta (deletion, cell growth assay) PMID:37787768
- siw14: siw14delta (deletion, cell growth assay) PMID:37787768
- fan1: fan1delta (deletion, cell growth assay) PMID:37787768
- sal3: sal3delta (deletion, cell growth assay) PMID:37787768
- nab2: nab2delta (deletion, cell growth assay) PMID:37787768
- cho2: cho2delta (deletion, cell growth assay) PMID:37787768
- SPOM_SPCC18.17C: hsm3delta (deletion, cell growth assay) PMID:37787768
- gon7: gon7delta (deletion, cell growth assay) PMID:37787768
- ngg1: ngg1delta (deletion, cell growth assay) PMID:37787768
- bud20: bud20delta (deletion, cell growth assay) PMID:37787768
- met3: met3delta (deletion, cell growth assay) PMID:37787768
- pdt1: pdt1delta (deletion, cell growth assay) PMID:37787768
- gpp74: gpp74delta (deletion, cell growth assay) PMID:37787768
- cnp3: cnp3delta (deletion, cell growth assay) PMID:37787768
- pfd6: pfd6delta (deletion, cell growth assay) PMID:37787768
- clr4: clr4delta (deletion, cell growth assay) PMID:37787768
- ptc4 (mitochondrial serine/threonine protein phosphatase PP2C catalytic subunit Ptc4): ptc4delta (deletion, cell growth assay) PMID:37787768
- qcr2: qcr2delta (deletion, cell growth assay) PMID:37787768
- SPOM_SPAC8E11.05C: laa2delta (deletion, cell growth assay) PMID:37787768
- pph3: pph3delta (deletion, cell growth assay) PMID:37787768
- alg12: alg12delta (deletion, cell growth assay) PMID:37787768
- vps71: vps71delta (deletion, cell growth assay) PMID:37787768
- pex14: pex14delta (deletion, cell growth assay) PMID:37787768
- mti2: mti2delta (deletion, cell growth assay) PMID:37787768
- ubp5: ubp5delta (deletion, cell growth assay) PMID:37787768
- hst2: hst2delta (deletion, cell growth assay) PMID:37787768
- tor1 (TORC2 serine/threonine protein kinase Tor1): tor1delta (deletion, cell growth assay) PMID:37787768
- rps402: rps402delta (deletion, cell growth assay) PMID:37787768
- met10: met10delta (deletion, cell growth assay) PMID:37787768
- tam8: tam8delta (deletion, cell growth assay) PMID:37787768
- ckb2: ckb2delta (deletion, cell growth assay) PMID:37787768
- cpc2 (40S ribosomal protein RACK1): cpc2delta (deletion, cell growth assay) PMID:37787768
- sgf29: sgf29delta (deletion, cell growth assay) PMID:37787768
- met8: met8delta (deletion, cell growth assay) PMID:37787768
- pex12: pex12delta (deletion, cell growth assay) PMID:37787768
- lys2: lys2delta (deletion, cell growth assay) PMID:37787768
- adn2: adn2delta (deletion, cell growth assay) PMID:37787768
- ubx2 (UBX domain protein Ubx2): ubx2delta (deletion, cell growth assay) PMID:37787768
- pxl1: pxl1delta (deletion, cell growth assay) PMID:37787768
- adn3: adn3delta (deletion, cell growth assay) PMID:37787768
- gto1: gto1delta (deletion, cell growth assay) PMID:37787768
- ldb1: ldb1delta (deletion, cell growth assay) PMID:37787768
- leu2: leu2delta (deletion, cell growth assay) PMID:37787768
- SPOM_SPBP23A10.17: SPBP23A10.17delta (deletion, cell growth assay) PMID:37787768
- ddb1: ddb1delta (deletion, cell growth assay) PMID:37787768
- pka1: pka1delta (deletion, cell growth assay) PMID:37787768
- myo52 (myosin type V): myo52delta (deletion, cell growth assay) PMID:37787768
- hrp3 (CHD family chromatin remodeller Hrp3): hrp3delta (deletion, cell growth assay) PMID:37787768
- rpl401: rpl401delta (deletion, cell growth assay) PMID:37787768
- spe2: spe2delta (deletion, cell growth assay) PMID:37787768
- rpl3601: rpl3601delta (deletion, cell growth assay) PMID:37787768
- ftm1: ftm1delta (deletion, cell growth assay) PMID:37787768
- moc3: moc3delta (deletion, cell growth assay) PMID:37787768
- met16: met16delta (deletion, cell growth assay) PMID:37787768
- swd3: swd3delta (deletion, cell growth assay) PMID:37787768
- SPOM_SPBC16H5.08C: SPBC16H5.08cdelta (deletion, cell growth assay) PMID:37787768
- cyr1: cyr1delta (deletion, cell growth assay) PMID:37787768
- lub1: lub1delta (deletion, cell growth assay) PMID:37787768
- meu29: meu29delta (deletion, cell growth assay) PMID:37787768
- clr2: clr2delta (deletion, cell growth assay) PMID:37787768
- sep1: sep1delta (deletion, cell growth assay) PMID:37787768
- psy2: psy2delta (deletion, cell growth assay) PMID:37787768
- osh41: osh41delta (deletion, cell growth assay) PMID:37787768
- gcn5: gcn5delta (deletion, cell growth assay) PMID:37787768
- thi201: thi201delta (deletion, cell growth assay) PMID:37787768
- ogm4: ogm4delta (deletion, cell growth assay) PMID:37787768
- rdp1: rdp1delta (deletion, cell growth assay) PMID:37787768
- ask1 (DASH complex subunit Ask1): ask1delta (deletion, cell growth assay) PMID:37787768
- pex8: pex8delta (deletion, cell growth assay) PMID:37787768
- SPOM_SPNCRNA.996: SPNCRNA.996+ (wild_type, Overexpression, cell growth assay) PMID:34984977
- ntu1: ntu1delta (deletion, cell growth assay) PMID:37787768
- iec1: iec1delta (deletion, cell growth assay) PMID:37787768
- fkh2: fkh2delta (deletion, cell growth assay) PMID:37787768
- tea2: tea2delta (deletion, cell growth assay) PMID:37787768
- mga2: mga2delta (deletion, cell growth assay) PMID:37787768
- trm11: trm11delta (deletion, cell growth assay) PMID:37787768
- rpl1701: rpl1701delta (deletion, cell growth assay) PMID:37787768
- trs8502: trs8502delta (deletion, cell growth assay) PMID:37787768
- ctu2: ctu2delta (deletion, cell growth assay) PMID:37787768
- cmp7: cmp7delta (deletion, cell growth assay) PMID:37787768
- lys1: lys1delta (deletion, cell growth assay) PMID:37787768
- nem2: nem2delta (deletion, cell growth assay) PMID:37787768
- exo70: exo70delta (deletion, cell growth assay) PMID:37787768
- arf6: arf6delta (deletion, cell growth assay) PMID:37787768
- dcd1: dcd1delta (deletion, cell growth assay) PMID:37787768
- fis1: fis1delta (deletion, cell growth assay) PMID:37787768
- bst1: bst1delta (deletion, cell growth assay) PMID:37787768
- ynd1: ynd1delta (deletion, cell growth assay) PMID:37787768
- ipk1: ipk1delta (deletion, cell growth assay) PMID:37787768
- git1: git1delta (deletion, cell growth assay) PMID:37787768
- rok1: rok1delta (deletion, cell growth assay) PMID:37787768
- bit61 (Protor homolog, Bit61): bit61delta (deletion, cell growth assay) PMID:37787768
- pdb1: pdb1delta (deletion, cell growth assay) PMID:37787768
- hem3: hem3delta (deletion, cell growth assay) PMID:37787768
- SPOM_SPNCRNA.781: SPNCRNA.781+ (wild_type, Overexpression, cell growth assay) PMID:34984977
- bub1: bub1delta (deletion, cell growth assay) PMID:37787768
- new25: new25delta (deletion, cell growth assay) PMID:37787768
- amo1: amo1delta (deletion, cell growth assay) PMID:37787768
- nts1 (protein Nts1): nts1delta (deletion, cell growth assay) PMID:37787768
- tos4: tos4delta (deletion, cell growth assay) PMID:37787768
- psr1: psr1delta (deletion, cell growth assay) PMID:37787768
- rpl1702: rpl1702delta (deletion, cell growth assay) PMID:37787768
- pex13: pex13delta (deletion, cell growth assay) PMID:37787768
- vps26: vps26delta (deletion, cell growth assay) PMID:37787768
- sla1: sla1delta (deletion, cell growth assay) PMID:37787768
- dsc1: dsc1delta (deletion, cell growth assay) PMID:37787768
- emc1: emc1delta (deletion, cell growth assay) PMID:37787768
- kin1: kin1delta (deletion, cell growth assay) PMID:37787768
- mcs4: mcs4delta (deletion, cell growth assay) PMID:37787768
- rpa34: rpa34delta (deletion, cell growth assay) PMID:37787768
- dcn1: dcn1delta (deletion, cell growth assay) PMID:37787768
- smd3: smd3delta (deletion, cell growth assay) PMID:37787768
- for3: for3delta (deletion, cell growth assay) PMID:37787768
- abz2: abz2delta (deletion, cell growth assay) PMID:37787768
- met11: met11delta (deletion, cell growth assay) PMID:37787768
- trm1: trm1delta (deletion, cell growth assay) PMID:37787768
- spn4: spn4delta (deletion, cell growth assay) PMID:37787768
- rpl1201: rpl1201delta (deletion, cell growth assay) PMID:37787768
- zhf1: zhf1delta (deletion, cell growth assay) PMID:37787768
- pep3: pep3delta (deletion, cell growth assay) PMID:37787768
- erf2: erf2delta (deletion, cell growth assay) PMID:37787768
- vps41: vps41delta (deletion, cell growth assay) PMID:37787768
- pfa3: pfa3delta (deletion, cell growth assay) PMID:37787768
- SPOM_SPBC56F2.05C (transcription factor): SPBC56F2.05cdelta (deletion, cell growth assay) PMID:37787768
- mto1: mto1delta (deletion, cell growth assay) PMID:37787768
- tsc2: tsc2delta (deletion, cell growth assay) PMID:37787768
- ago1: ago1delta (deletion, cell growth assay) PMID:37787768
- dhm2: dhm2delta (deletion, cell growth assay) PMID:37787768
- gcn20: gcn20delta (deletion, cell growth assay) PMID:37787768
- ada1: ada1delta (deletion, cell growth assay) PMID:37787768
- ubp7: ubp7delta (deletion, cell growth assay) PMID:37787768
- raf1: raf1delta (deletion, cell growth assay) PMID:37787768
- SPOM_SPNCRNA.452: SPNCRNA.452+ (wild_type, Overexpression, cell growth assay) PMID:34984977
- dsc4: dsc4delta (deletion, cell growth assay) PMID:37787768
- tfs1: tfs1delta (deletion, cell growth assay) PMID:37787768
- pus1 (tRNA/U2 snRNA pseudouridine synthase Lsp1): pus1delta (deletion, cell growth assay) PMID:37787768
- tan1: tan1delta (deletion, cell growth assay) PMID:37787768
- SPOM_SPCC16C4.04: pex26delta (deletion, cell growth assay) PMID:37787768
- ies4 (Ino80 complex subunit Ies4): ies4delta (deletion, cell growth assay) PMID:37787768
- alp31: alp31delta (deletion, cell growth assay) PMID:37787768
- rpl15: rpl15delta (deletion, cell growth assay) PMID:37787768
- rpl1602: rpl1602delta (deletion, cell growth assay) PMID:37787768
- brl2: brl2delta (deletion, cell growth assay) PMID:37787768
- eos1: eos1delta (deletion, cell growth assay) PMID:37787768
- eme1: eme1delta (deletion, cell growth assay) PMID:37787768
- mpr1: mpr1delta (deletion, cell growth assay) PMID:37787768
- pef1: pef1delta (deletion, cell growth assay) PMID:37787768
- rgp1: rgp1delta (deletion, cell growth assay) PMID:37787768
- gcs1: gcs1delta (deletion, cell growth assay) PMID:37787768
- gmh5: gmh5delta (deletion, cell growth assay) PMID:37787768
- trm9: trm9delta (deletion, cell growth assay) PMID:37787768
- inv1: inv1delta (deletion, cell growth assay) PMID:37787768
- mix23: mix23delta (deletion, cell growth assay) PMID:37787768
- rps2601: rps2601delta (deletion, cell growth assay) PMID:37787768
- gyp3: gyp3delta (deletion, cell growth assay) PMID:37787768
- efc25: efc25delta (deletion, cell growth assay) PMID:37787768
- nht1: nht1delta (deletion, cell growth assay) PMID:37787768
- mcl1: mcl1delta (deletion, cell growth assay) PMID:37787768
- spc2: spc2delta (deletion, cell growth assay) PMID:37787768
- not2: not2delta (deletion, cell growth assay) PMID:37787768
- sec2302: sec2302delta (deletion, cell growth assay) PMID:37787768
- atp3: atp3delta (deletion, cell growth assay) PMID:37787768
- stc1: stc1delta (deletion, cell growth assay) PMID:37787768
- SPOM_SPAC8F11.08C: SPAC8F11.08cdelta (deletion, cell growth assay) PMID:37787768
- sec28: sec28delta (deletion, cell growth assay) PMID:37787768
- rsa3: rsa3delta (deletion, cell growth assay) PMID:37787768
- pfd3 (prefoldin subunit Pfd3): pfd3delta (deletion, cell growth assay) PMID:37787768
- rpl4302 (60S ribosomal protein eL43): rpl4302delta (deletion, cell growth assay) PMID:37787768
- sen1: sen1delta (deletion, cell growth assay) PMID:37787768
- dop1: dop1delta (deletion, cell growth assay) PMID:37787768
- pet1: pet1delta (deletion, cell growth assay) PMID:37787768
- clu1: clu1delta (deletion, cell growth assay) PMID:37787768
- SPOM_SPCC825.01: SPCC825.01delta (deletion, cell growth assay) PMID:37787768
- asp1: asp1delta (deletion, cell growth assay) PMID:37787768
- pfd4: pfd4delta (deletion, cell growth assay) PMID:37787768
- spt6: spt6delta (deletion, cell growth assay) PMID:37787768
- uro1: uro1delta (deletion, cell growth assay) PMID:37787768
- mub1: mub1delta (deletion, cell growth assay) PMID:37787768
- ppa2: ppa2delta (deletion, cell growth assay) PMID:37787768
- rps1101 (40S ribosomal protein uS17): rps1101delta (deletion, cell growth assay) PMID:37787768
- his6: his6delta (deletion, cell growth assay) PMID:37787768
- aps3: aps3delta (deletion, cell growth assay) PMID:37787768
- pan3 (poly(A)-specific ribonuclease complex subunit Pan3): pan3delta (deletion, cell growth assay) PMID:37787768
- rpl2301: rpl2301delta (deletion, cell growth assay) PMID:37787768
- atg22: atg22delta (deletion, cell growth assay) PMID:37787768
- rps3001: rps3001delta (deletion, cell growth assay) PMID:37787768
- pan2: pan2delta (deletion, cell growth assay) PMID:37787768
- dph3: dph3delta (deletion, cell growth assay) PMID:37787768
- vps29: vps29delta (deletion, cell growth assay) PMID:37787768
- SPOM_SPCC794.15: SPCC794.15delta (deletion, cell growth assay) PMID:37787768
- tup12: tup12delta (deletion, cell growth assay) PMID:37787768
- irc6: irc6delta (deletion, cell growth assay) PMID:37787768
- csm1: csm1delta (deletion, cell growth assay) PMID:37787768
- mgr3: mgr3delta (deletion, cell growth assay) PMID:37787768
- pht1: pht1delta (deletion, cell growth assay) PMID:37787768
- rpl3202: rpl3202delta (deletion, cell growth assay) PMID:37787768
- acb1 (acyl-coenzyme A binding protein): acb1delta (deletion, cell growth assay) PMID:37787768
- rpp103: rpp103delta (deletion, cell growth assay) PMID:37787768
- rpl501: rpl501delta (deletion, cell growth assay) PMID:37787768
- rps2802: rps2802delta (deletion, cell growth assay) PMID:37787768
- iec3: iec3delta (deletion, cell growth assay) PMID:37787768
- res2: res2delta (deletion, cell growth assay) PMID:37787768
- rpl3703: rpl3703delta (deletion, cell growth assay) PMID:37787768
- gbs1: gbs1delta (deletion, cell growth assay) PMID:37787768
- ptc1: ptc1delta (deletion, cell growth assay) PMID:37787768
- SPOM_SPAC977.17: aqp1delta (deletion, cell growth assay) PMID:37787768
- zip1: zip1delta (deletion, cell growth assay) PMID:37787768
- sti1: sti1delta (deletion, cell growth assay) PMID:37787768
- tps1: tps1delta (deletion, cell growth assay) PMID:37787768
- SPOM_SPAC9.02C: SPAC9.02cdelta (deletion, cell growth assay) PMID:37787768
- rpl1101: rpl1101delta (deletion, cell growth assay) PMID:37787768
- SPOM_SPCC553.12C: SPCC553.12cdelta (deletion, cell growth assay) PMID:37787768
- tip1: tip1delta (deletion, cell growth assay) PMID:37787768
- rex1 (3'-5'- exoribonuclease Rex1): rex1delta (deletion, cell growth assay) PMID:37787768
- maa1: maa1delta (deletion, cell growth assay) PMID:37787768
- alg5: alg5delta (deletion, cell growth assay) PMID:37787768
- cig1: cig1delta (deletion, cell growth assay) PMID:37787768
- rpp203: rpp203delta (deletion, cell growth assay) PMID:37787768
- tac1: tac1delta (deletion, cell growth assay) PMID:37787768
- nmd5: nmd5delta (deletion, cell growth assay) PMID:37787768
- rpl39: rpl39delta (deletion, cell growth assay) PMID:37787768
- rpl2002: rpl2002delta (deletion, cell growth assay) PMID:37787768
- mug165: mug165delta (deletion, cell growth assay) PMID:37787768
- sol1: sol1delta (deletion, cell growth assay) PMID:37787768
- otg2: otg2delta (deletion, cell growth assay) PMID:37787768
- sft2: sft2delta (deletion, cell growth assay) PMID:37787768
- pmp1: pmp1delta (deletion, cell growth assay) PMID:37787768
- cti1: cti1delta (deletion, cell growth assay) PMID:37787768
